Relations of Homo sapiens ZNF362 in MSigDB transcription factor motif sets, through Pathway Commons

ZNF362 has its expression controlled by ALX1; BPTF; CDX2; DDIT3; E2F1; E2F4; FOXC1; FOXF2; FOXN1; FOXO3; FOXO4; GCM1; GTF3A; HNF1A; HOXA9; IRF1; IRF7; JUN; LEF1; MAX; MAZ; MEF2A; MEIS1; MTF1; MYB.
ZNF362 has its expression controlled by MYC; PAX3; PCBP1; POU2F1; POU3F1; RB1; RUNX2; SMAD1; SOX5; SOX9; SP1; SPZ1; SRY; TCF12; TFAP2A; TFAP2C; TFDP1; TFDP2; TP53; TRAF4; VDR; ZBTB14; ZEB1; ZIC1; ZIC3.